ZEB2 (Homo sapiens): relations recorded in curated interaction databases

ZEB2 interacts with APP (IntAct/BioGRID) [PMID 21832049, 31413325, 35914814]; CBX4 (BioGRID) [PMID 16061479]; CEBPA (BioGRID) [PMID 17082780]; CHD3 (IntAct) [PMID 26028330]; COPS6 (IntAct/BioGRID/HPRD) [PMID 16169070]; CSNK2A1 (BioGRID) [PMID 35271311]; CSNK2A2 (BioGRID) [PMID 35271311]; CSNK2B (BioGRID) [PMID 35271311]; CTBP1 (IntAct/BioGRID/HPRD) [PMID 12714599, 16061479, 24722188, 26186194, 28514442, 31041561 and 3 more]; CTBP2 (BioGRID/HPRD) [PMID 12714599, 35271311]; CUL4A (BioGRID) [PMID 32235678]; CUL4B (BioGRID) [PMID 34026424]; DDB1 (BioGRID) [PMID 34026424]; EHMT2 (IntAct) [PMID 26028330]; ELAVL1 (BioGRID) [PMID 19322201]; ELK3 (IntAct/BioGRID) [PMID 35140242]; EN1 (IntAct/BioGRID) [PMID 35140242]; EP300 (BioGRID) [PMID 22365546]; EZH2 (BioGRID) [PMID 27634302]; FBXO38 (BioGRID) [PMID 30804394]; FBXW7 (BioGRID) [PMID 30783098]; FEV (IntAct/BioGRID) [PMID 35140242]; FOXL1 (IntAct/BioGRID) [PMID 35140242]; GATA2 (IntAct/BioGRID) [PMID 35140242]; GATA3 (IntAct) [PMID 26028330].
ZEB2 interacts with H3-3A (BioGRID) [PMID 36089195]; H3-3B (BioGRID) [PMID 36089195]; H3C1 (BioGRID) [PMID 36089195]; H3C10 (BioGRID) [PMID 36089195]; H3C11 (BioGRID) [PMID 36089195]; H3C12 (BioGRID) [PMID 36089195]; H3C2 (BioGRID) [PMID 36089195]; H3C3 (BioGRID) [PMID 36089195]; H3C4 (BioGRID) [PMID 36089195]; H3C6 (BioGRID) [PMID 36089195]; H3C7 (BioGRID) [PMID 36089195]; H3C8 (BioGRID) [PMID 36089195]; HDAC1 (IntAct/BioGRID) [PMID 18182442, 26028330, 34026424, 34709266, 35271311]; HDAC2 (IntAct/BioGRID) [PMID 18182442, 26028330, 34026424, 35271311]; HDAC3 (BioGRID) [PMID 34026424]; HDAC4 (BioGRID) [PMID 16061479]; HNF1B (IntAct/BioGRID) [PMID 35140242]; HNF4A (IntAct/BioGRID) [PMID 35140242]; HOXB2 (IntAct) [PMID 35016035]; KDM1A (BioGRID) [PMID 34709266]; KIF20A (BioGRID) [PMID 31586073]; KLF12 (IntAct/BioGRID) [PMID 35140242]; KLF16 (IntAct/BioGRID) [PMID 35140242]; KLF3 (IntAct/BioGRID) [PMID 35140242]; KLF4 (IntAct/BioGRID) [PMID 35140242].
ZEB2 interacts with KLF8 (IntAct/BioGRID) [PMID 35140242]; LHX2 (IntAct/BioGRID) [PMID 35140242]; LHX3 (IntAct/BioGRID) [PMID 35140242]; MBD3 (IntAct/BioGRID) [PMID 26028330, 34026424]; MBD6 (IntAct) [PMID 26028330]; MEOX2 (IntAct) [PMID 20516212]; MTA1 (IntAct/BioGRID) [PMID 18182442, 26028330, 34026424]; MTA2 (IntAct/BioGRID) [PMID 18182442, 26028330, 34026424]; MTBP (IntAct) [PMID 26028330]; MYB (IntAct/BioGRID) [PMID 35140242]; MYOD1 (IntAct/BioGRID) [PMID 35140242]; NFIC (IntAct/BioGRID) [PMID 35140242]; NFIX (IntAct/BioGRID) [PMID 35140242]; PAX6 (IntAct/BioGRID) [PMID 35140242]; PAX8 (IntAct/BioGRID) [PMID 35140242]; PHF21A (BioGRID) [PMID 34709266]; POLR1G (BioGRID) [PMID 34079125]; RBBP4 (IntAct/BioGRID) [PMID 18182442, 26028330, 34026424, 35271311]; RBBP7 (BioGRID) [PMID 18182442]; RBX1 (BioGRID) [PMID 34026424]; RCOR1 (BioGRID) [PMID 34709266]; RIGI (BioGRID) [PMID 32513696]; SCHIP1 (IntAct) [PMID 20195357]; SMAD1 (IntAct/BioGRID/HPRD) [PMID 10400677, 15231748, 22365546]; SMAD2 (IntAct/BioGRID/HPRD) [PMID 10400677, 12743038, 15231748].
ZEB2 interacts with SMAD3 (IntAct/BioGRID/HPRD) [PMID 10400677, 12743038, 15231748, 16061479]; SMAD5 (HPRD) [PMID 10400677]; SMAD9 (IntAct/BioGRID/HPRD) [PMID 15231748]; SOX2 (IntAct/BioGRID) [PMID 23667531]; SOX7 (IntAct) [PMID 35016035]; SP7 (IntAct/BioGRID) [PMID 35140242]; SUPT5H (BioGRID) [PMID 29395067]; TBXT (IntAct/BioGRID) [PMID 35140242]; TEAD1 (IntAct/BioGRID) [PMID 35140242]; TEAD2 (IntAct/BioGRID) [PMID 25609649]; TLX1 (IntAct/BioGRID) [PMID 35140242]; TRIM37 (BioGRID) [PMID 32908313]; UBE2I (BioGRID) [PMID 16061479]; VIRMA (BioGRID) [PMID 29507755]; VSX1 (IntAct/BioGRID) [PMID 35140242]; ZFP36 (BioGRID) [PMID 21784977]; ZNF516 (IntAct) [PMID 28947780].
ZEB2 is in a complex with CBX4 (CORUM) [PMID 12700765]; CDYL (CORUM) [PMID 12700765]; CTBP1 (CORUM) [PMID 12700765]; CTBP2 (CORUM) [PMID 12700765]; EHMT1 (CORUM) [PMID 12700765]; EHMT2 (CORUM) [PMID 12700765]; HDAC1 (CORUM) [PMID 12700765]; HDAC2 (CORUM) [PMID 12700765]; KDM1A (CORUM) [PMID 12700765, 28069602]; LCOR (CORUM) [PMID 12700765]; RCOR1 (CORUM) [PMID 12700765]; RCOR3 (CORUM) [PMID 12700765]; RREB1 (CORUM) [PMID 12700765]; ZEB1 (CORUM) [PMID 12700765]; ZNF217 (CORUM) [PMID 12700765]; ZNF516 (CORUM) [PMID 12700765].